Organism: Homo sapiens
Source: singleCellBase
Tissue: Retina

Markers, PMID 31653841 (1):
- TM4SF1 (transmembrane 4 L six family member 1)

Cell type: Vascular cells, Retina
Papers: Single-cell transcriptomic atlas of the human retina identifies cell types associated with age-related macular degeneration
